# 2-aminoadipic 2-oxoadipic aciduria

Organism: Rattus norvegicus
Source: Rat Genome Database disease ontology annotations
Evidence codes: ISO sequence orthology; ISS sequence or structural similarity

An amino acid metabolic disorder characterized by defects in L-lysine degradation resulting in variable neurological symptoms but in many cases patients are asymptomatic that has material basis in homozygous or compound heterozygous mutation in the DHTKD1 gene on chromosome 10p14.

Genes annotated directly (1):
- Dhtkd1 (dehydrogenase E1 and transketolase domain containing 1): ISO from OMIM; ISO from ClinVar PMID:16199547; ISS from MouseDO

Identifier: DOID:0111453
Synonyms: 2-ketoadipic aciduria; AAKAD; alpha-aminoadipic aciduria; alpha-aminoadipic and alpha-ketoadipic aciduria; aminoadipic aciduria; AMOXAD
Parent terms: is a autosomal recessive disease; is a amino acid metabolic disorder
